# ZNF667 (zinc finger protein 667)

Organism: Homo sapiens
Source: ChEA3 tissue library, upper GI
Content: genes co-expressed with the factor in samples of this tissue

Co-expressed genes (300):
CTD-2533K21.1, RP11-47G4.1, RP4-728D4.3, LAMTOR5P1, RP3-522D1.2, FAM86GP, RHD, NTN5, PREX2, ZDHHC17, RP3-403A15.1, RPL23AP55, CTD-3066C23.1, AQP11, RPS7P15, SNRPCP13, NXT1P1, NDUFB4P1, POLN, SLC25A39P1, RPA4, RPL9P31, MYL12BP2, GCM2, CH17-248H7.3,
ABCB7, GPR143, UVSSA, RP11-1042B17.2, TARS3, CH17-164J11.1, ARGFX, KRTAP5-4, RP11-114G11.3, SOHLH2, DDO, RP11-417L14.1, U2AF1L4, WDR20, NOP56P2, C14orf93, CNTN6, RPL21P133, EEF1A1P36, TENT2, PAMR1, YWHAZP6, RP11-1023L17.1, CTD-2021A8.3, WDR55,
RBM28, POSTN, TMPRSS7, RP11-781E19.1, CD248, KLHL27, VCPIP1, TMEFF2, CDK14, SEPTIN11, ELK3, GPATCH2, TAF11, ST7, GFRA2, ZNF439, SERBP1P1, CLMP, RNMT, TIMM13, BEST1, RAB4B, NDUFA9P1, DNLZ, RP11-29H23.5,
COL26A1, OFD1, BCO2, NCK1, RADX, SLC25A23, HTRA2, ADD3, BCLAF3, CMC1, PROX2, AC000095.12, LIMS2, ADAMTS5, RP11-156G14.6, STH, LRRC17, DLC1, IMPDH1P10, SRPK2, RP11-701I24.1, CCDC28B, MCEE, MED10, RPL32P26,
COX7CP1, FBXO3, CTD-2547L16.3, RP1-28C20.1, SERF2, HTR1D, RP11-411B10.4, ZNF248, CPNE4, RP3-486I3.4, N4BP2, DUXAP7, SEMA6A, TMEM39A, AC004987.9, PTX3, RPL29P24, AC002400.1, COL11A1, RP11-532L16.1, SH3YL1, AC009237.8, B4GALT6, CSTPP1, SNCAIP,
CDK4P1, LRRC2, EFNA5, SLIRP-OT1, DPY19L1P1, AC005752.10, CACNG2, CCDC38, PEF1, METTL8, RPL23AP43, RPL31P57, PRDM7, GOLGA8J, ADRB3, ADAMTS19, ZCCHC8, CATSPER2, CCR10, EEF1E1, RP11-637O19.3, ZNF37BP, PGS1, TOGARAM1, QRSL1,
NPHP3, RDH14, MAMSTR, TTC3, VPS50, NKX3-2, AC090286.2, CPAMD8, AC104304.4, GTF2IP11, AC007387.2, TIAM2, ADAMTS3, AC138517.6, OSR1, DAQB-143M3.10, RP11-457M11.6, RPS11P6, NSUN6, CRYZ, CNGB1, CHIT1, DGCR6, RNF6, RPSAP18,
AMER3, VWDE, STMP1, EIF1AXP1, LRRC37A5P, RP11-543P15.1, NXPH4, ATP5MG, CTA-253N17.1, ZNF962P, SNAPC1, COA8, CHRNB3, FRG2LP, C22orf39, HMGB1P35, PCDHGB6, AKR7A2, KCNG2, KSR1, RP11-34P1.2, ETFBKMT, UQCRBP1, HBA2, RP11-302I18.1,
NFIB, PPP4R2, RPS20P35, FIP1L1, DRAXIN, GPRASP1, GABRB2, ZNF225, CIMAP3, GTSF1, ARL6IP6, LUC7L, SCRN2, TWIST2, SIAH3, COQ3, MLF1, NPM1P33, PRR29, INHCAP, SLC14A2, CRIPT, ABCB5, MAP10, CACNG8,
RP1-191J18.65, LUC7L3, CCDC74BP1, UBA52, NAGK, ATP8B3, PCDH10, ZNF675, HBG1, ZC2HC1A, CTD-2542C24.2, ZBTB8A, DPF1, FBXL20, TRIM5, RP11-271C24.3, BNIP3P37, SEMA3D, MPV17L, CFAP107, ISYNA1, CDO1, NPM1P36, IFT22, CBR4,
PODNL1, C8orf34, LPAR4, C5orf63, HECW2, TUSC3, ZNF585A, DDX42, SHPK, UTP23, GUSBP5, LIMS3, ZC3H11A, C11orf58, ADCYAP1, BEAN1, PLA2G15, WDR64, SPRYD4, RP11-848G14.5, ZNF682, INKA1, ZNF546, HSPA12B, ZNF556,
RPL21P119, UBA52P3, AP006285.1, AP006285.2, NPM1P39, RBM7, LRRC10, RP11-34P1.1, KCNN3, UBE2O, POU2F2, CFAP74, N4BP2L2, PABPC1P11, YY2, SHANK2, RBX1, SMIM21, RNF115, PPP2R2B, DFFB, RP11-15G8.1, RYR3, SLC22A20P, SRP72P2
